# Photophobia

Organism: Homo sapiens
Source: Rat Genome Database disease ontology annotations
Evidence codes: EXP inferred from experiment; IAGP association of genotype and phenotype

Abnormal sensitivity to light. This may occur as a manifestation of EYE DISEASES; MIGRAINE; SUBARACHNOID HEMORRHAGE; MENINGITIS; and other disorders. Photophobia may also occur in association with DEPRESSION and other MENTAL DISORDERS.

Genes annotated directly (19):
- ALMS1 (ALMS1 centrosome and basal body associated protein): IAGP from ClinVar PMID:17594715
- MC1R (melanocortin 1 receptor): IAGP from ClinVar PMID:25741868
- SREBF2 (sterol regulatory element binding transcription factor 2): IAGP from ClinVar
- CYP4V2 (cytochrome P450 family 4 subfamily V member 2): IAGP from ClinVar PMID:28492532
- CYP1B1 (cytochrome P450 family 1 subfamily B member 1): IAGP from ClinVar PMID:17164573
- MORC2 (MORC family CW-type zinc finger 2): IAGP from ClinVar PMID:25741868
- CACNA1C (calcium voltage-gated channel subunit alpha1 C): IAGP from ClinVar PMID:25741868
- OCA2 (OCA2 melanosomal transmembrane protein): IAGP from ClinVar PMID:23010199; IAGP from ClinVar PMID:23504663
- NHS (NHS actin remodeling regulator): IAGP from ClinVar PMID:14564667
- CNGA3 (cyclic nucleotide gated channel subunit alpha 3): IAGP from ClinVar PMID:11536077
- CREBBP (CREB binding lysine acetyltransferase): IAGP from ClinVar PMID:25741868
- SRCAP (Snf2 related CREBBP activator protein): IAGP from ClinVar
- KMT2A (lysine methyltransferase 2A): IAGP from ClinVar
- TACSTD2 (tumor associated calcium signal transducer 2): IAGP from ClinVar PMID:17167402
- FBN1 (fibrillin 1): IAGP from ClinVar PMID:17657824
- BEST1 (bestrophin 1): IAGP from ClinVar PMID:10737974
- ATF6 (activating transcription factor 6): EXP from CTD PMID:26029869
- PUS7 (pseudouridine synthase 7): IAGP from ClinVar PMID:25741868
- ADCY5 (adenylate cyclase 5): IAGP from ClinVar PMID:11310626

Further genes annotated to more specific terms (3):
GJB2, SREBF1, MBTPS2

Identifier: DOID:9003137
Synonyms: Light Sensitivity; Photophobias
Parent terms: is a Vision Disorders
Child terms with annotated genes: IFAP Syndrome (3)
